# PBK

Organism: Homo sapiens
Source: Harmonizome dataset PhosphoSitePlus Substrates of Kinases
Set type: kinase
Association: substrate-kinase associations from low-throughput or high-throughput phosphoproteomics data
Measurement: association by data aggregation

PDZ binding kinase. This gene encodes a serine/threonine protein kinase related to the dual specific mitogen-activated protein kinase kinase (MAPKK) family. Evidence suggests that mitotic phosphorylation is required for its catalytic activity. The encoded protein may be involved in the activation of lymphoid cells and support testicular functions, with a suggested role in the process of spermatogenesis. Overexpression of this gene has been implicated in tumorigenesis. Alternative splicing results in multiple transcript variants. [provided by RefSeq, Jul 2013] (NCBI Entrez Gene Database, 55872)

Genes (3):
- GPSM2 (G protein signaling modulator 2)
- H3C1 (H3 clustered histone 1)
- PRDX1 (peroxiredoxin 1)

Link: http://www.ncbi.nlm.nih.gov/gene/55872
